Organism: Homo sapiens
Source: Enrichr library DisGeNET
Set type: genes associated with a disease
Resource: https://www.disgenet.org

Genes (9):
KANSL1, DCAF7, STAG2, GATA1, CTCF, TP53, EZH2, NRAS, RAD21

Gene set: Leukemia, Megakaryoblastic, of Down Syndrome
